Organism: Mus musculus
Source: MSigDB 2026.2.Mm, Mammalian Phenotype Ontology

Members (152):
Abl1, Adamts6, Aff1, Aldh1a2, Ap2b1, Arb2a, Arhgap1, Arid5b, Atmin, Bad, Bag3, Bag4, Bcl11a, Bcl11b, Bmp10, Cacna2d2, Cacybp, Carm1, Cbfb, Cbl, Cbx4, Ccnd3, Cd247, Cd3e, Cd3g,
Cdk6, Chd7, Col10a1, Cplane2, Crip3, Ctsd, Cux1, Cycs, Cys1, Dck, Dnajc11, Dnase2a, Dock1, Dvl3, E2f4, Ednra, Elavl1, Esr1, Ets1, Ewsr1, Fbln1, Fbxo7, Fes, Foxh1, Foxn1,
Foxp3, Fubp1, Gfi1, Hax1, Hells, Hoxa1, Ikzf1, Il2rb, Il2rg, Il6st, Il7, Il7r, Jak3, Jarid2, Jmjd6, Kat6a, Kdelr1, Kmt2e, Lama5, Lat, Lbr, Lck, Lcp2, Lrp2, Lrrc8a,
Mdm2, Megf8, Msi2, Nbn, Ncaph2, Nckap1l, Ndst1, Nfat5, Nhej1, Nlk, Nudcd3, Pax9, Pbx1, Pclaf, Pdgfrb, Pdia6, Pfdn1, Phf20, Pigv, Pik3cg, Pikfyve, Pknox1, Plxnd1, Pnp, Ppp3cb,
Prkch, Prkdc, Psme4, Ptcra, Ptprc, Qrich1, Rabl3, Rag1, Rag2, Rassf2, Relb, Rhoh, Rnaseh2b, Rorc, Rpl22, Rps27l, Runx1, Serpini2, Sgpl1, Slc25a46, Slc46a2, Smad3, Smad7, Snrnp40, Sp4,
Stub1, Tbx1, Tcf12, Tcf3, Tcf7, Tle4, Tll1, Tnf, Tnfsf11, Trappc10, Trat1, Trp53bp1, Vav1, Vegfa, Was, Wipf1, Wnt5a, Wrn, Xrcc4, Xrcc5, Xrcc6, Zap70, Zbtb1, Zeb1, Zfp36,
Zfp366, Zmpste24

Gene list: MP_THYMUS_HYPOPLASIA
decrease in the number of normal cells in normal arrangement in the thymus, typically resulting in decreased size
Exact source: MP:0001823
